Organism: Homo sapiens
Source: Human Phenotype Ontology gene annotations

Genes with this phenotype in their diseases (3):
- ATP6V1B2 (ATPase H+ transporting V1 subunit B2): autosomal dominant deafness - onychodystrophy syndrome (OMIM:124480, 3/3)
- GJA1 (gap junction protein alpha 1): syndactyly type 3 (OMIM:186100)
- IFT140 (intraflagellar transport 140): short-rib thoracic dysplasia 9 with or without polydactyly (OMIM:266920, 1/1)

Phenotype: Absent middle phalanx of 5th finger
Absence of the middle phalanx of the little (5th) finger.
Identifier: HP:0009162
Synonyms: Absent middle bone of little finger; Absent middle bone of pinkie finger; Absent middle bone of pinky finger; Aplasia of the middle phalanx of the 5th finger
Parent terms: is a Aplasia/Hypoplasia of the middle phalanx of the 5th finger; is a Aplasia of the 5th finger; is a Aplasia of the middle phalanx of the hand
